magnesium ion transmembrane transport
Danio rerio, Gene Ontology annotations

The directed movement of magnesium ion across a membrane.

Identifier: GO:1903830
Parent terms: is a magnesium ion transport; is a monoatomic cation transmembrane transport
Aspect: biological process
Evidence codes: IBA biological aspect of ancestor; IEA electronic annotation

Genes annotated directly (1):
- magt1 (magnesium transporter 1): involved in, IBA

Genes annotated directly: involved in, IEA (7):
nipal3 mmgt1 nipal4 cnnm4b nipa2 slc41a1 cnnm2b
